Gene list: reproductive organ cancer
Species: Homo sapiens
Database: Harmonizome dataset DISEASES Experimental Gene-Disease Association Evidence Scores
Description: An organ system cancer that is manifested in the reproductive organs. (Human Disease Ontology, DOID_193)
Set type: disease
Association: gene-disease associations by integrating evidence from experimental studies
Measurement: genetic association by data aggregation from genome-wide association and other genetic association studies

Genes (132):
TIPARP, ASCL2, BNC2, KITLG, NKX3-1, MSMB, TERT, ITGA6, CLDN11, KLK3, RGS17, ZGPAT, LILRA3, VAMP8, PDLIM5, VPS53, SPRY4, FERMT2, TET2, BABAM1, RAD23B, BAK1, ZNF652, SIDT1, AFM,
SHBG, ERICH4, RFX6, TUBA1C, DMRT1, TBX3, MMP7, PPP1R14A, MDM4, HOXD3, RBM19, EBF2, POU5F1B, CLPTM1L, SHROOM2, EEFSEC, WDR11, RAD51B, TRIM8, ATF7IP, SLC22A3, CHMP4C, ATP1B2, HNF1B, NUDT11,
MYEOV, SLC22A1, FLJ40194, KLF5, MLPH, FARP2, NOTCH4, EHBP1, ARMC2, AR, REEP3, VGLL3, GSPT2, ZBTB38, MAGED1, FAM9A, MLLT10, KCNN3, THADA, LMTK2, GRHL1, FGF10, RBBP8NL, ITGA4, FOXP4,
LDAH, KLK15, CEP152, ANKLE1, CHMP2B, CENPE, KRT8, CTBP2, IRX4, OTX1, PKIA, UPF2, CRACD, PCDH11X, SYK, ASB14, BAIAP2L1, SKAP1, RNASE9, SLC25A31, UCK2, JAZF1, TSEN2, ADD2, AKAP9,
EVC, EYS, ANK2, AMIGO2, CTNND2, CLVS2, CHL1, CD200R1L, TNRC6B, CNTN6, TMTC2, TNC, INSC, ACOXL, PLCL1, HNRNPA1P4, ZNF280B, CCDC178, ABLIM1, ANXA13, LACC1, WNT4, LUZP2, SETBP1, SPATA16,
C16orf78, POM121L12, KIF13A, SFPQ, FAM124A, BIK, FYCO1
